phosphatidylinositol-3,5-bisphosphate phosphatase activity (GO:0106018)
Mus musculus, miEAA, GO Annotations indirect mature

microRNAs (7):
mmu-miR-30e-5p, mmu-miR-141-3p, mmu-miR-301b-3p, mmu-miR-297a-5p, mmu-miR-200a-3p, mmu-miR-190a-5p, mmu-miR-324-3p
